# small GTPase binding

Organism: Caenorhabditis elegans
Source: Gene Ontology annotations
Aspect: molecular function
Evidence codes: IBA biological aspect of ancestor; IDA direct assay; IEA electronic annotation; IPI physical interaction; ISS sequence or structural similarity

Binding to a small monomeric GTPase.

Genes annotated directly (30):
- unc-10 (Rab-3-interacting molecule unc-10): enables, IPI with rab-3 PMID:18721860; IEA
- lst-6 (Lateral Signaling Target): enables, IEA; IBA
- apt-9 (ADP-ribosylation factor-binding protein GGA1): enables, IEA; IBA
- lin-45 (Raf homolog serine/threonine-protein kinase): enables, IPI with let-60 PMID:9674433
- vps-52 (Vacuolar protein sorting-associated protein 52 homolog): enables, IPI with rab-6.1 PMID:21613545; IPI with rab-6.2 PMID:21613545
- ced-12 (Cell death abnormality protein 12): enables, IPI with mig-2 PMID:15620647
- ggtb-1 (putative geranylgeranyl transferase type-2 subunit beta): enables, ISS
- rsf-1 (Ras association domain-containing protein 1 homolog): enables, IDA PMID:23294242
- soc-2 (Leucine-rich repeat protein soc-2): enables, IPI with let-60 PMID:9674433
- lin-10 (Protein lin-10): enables, IPI with rab-6.2 (occurs in neuron) PMID:22213799
- tbc-8 (Rab GTPase-activating protein tbc-8): enables, IPI with UniProtKB:I7FN62 PMID:22654674; IPI with rab-19 PMID:22654674
- tir-1 (ADP-ribosyl cyclase/cyclic ADP-ribose hydrolase;NAD(+) hydrolase tir-1;Sterile alpha and TIR motif-containing protein 1): enables, IPI with rab-1 PMID:15625192
- wsp-1 (CRIB domain-containing protein): enables, IPI with cdc-42 PMID:20501656; IBA
- swan-1 (WD_REPEATS_REGION domain-containing protein): enables, IPI with mig-2 PMID:16980389; IPI with ced-10 PMID:16980389; IPI with rac-2 PMID:16980389
- srgp-1 (Rho-GAP domain-containing protein): enables, IPI with ced-10 PMID:21170032
- par-6 (Partitioning defective protein 6): enables, IPI with cdc-42 PMID:16996049
- syd-1 (Rho GTPase-activating protein syd-1): enables, IPI with mig-2 PMID:25876065
- dgk-1 (Diacylglycerol kinase): enables, IPI with rho-1 PMID:16391233
- rund-1 (RUN domain-containing protein): enables, IPI with UniProtKB:I7FN62 PMID:24698274
- ani-1 (Anillin-like protein 1): enables, IPI with mig-2 PMID:25843030
- unc-89 (Muscle M-line assembly protein unc-89): enables, IPI with rho-1 PMID:18801371
- cnt-1 (ANK_REP_REGION domain-containing protein;Arf-GAP with coiled-coil, ANK repeat and PH domain-containing protein 2;Truncated cnt-1): enables, IPI with rab-8 PMID:22869721; IPI with rab-35 PMID:22869721
- plc-1 (1-phosphatidylinositol 4,5-bisphosphate phosphodiesterase epsilon-1;Phosphoinositide phospholipase C): enables, IPI with let-60 PMID:9497345
- ehbp-1 (EH domain-binding protein 1): enables, IPI with rab-8 PMID:20573983; IPI with rab-10 PMID:20573983; IPI with rab-8 PMID:22869721; IBA
- R06F6.8 (Guanine nucleotide exchange factor subunit R06F6.8): enables, ISS
- rme-6 (Receptor-mediated endocytosis protein 6): enables, IPI with rab-5 PMID:15895077; IBA
- rbg-1 (Rab3 GTPase-activating protein catalytic subunit): enables, ISS PMID:10859313
- ric-19 (Resistance to inhibitors of cholinesterase protein 19): enables, IPI with unc-108 PMID:19797081
- cccp-1 (CARD domain-containing protein): enables, IPI with UniProtKB:I7FN62 PMID:24698274; IBA
- max-2 (Serine/threonine-protein kinase max-2;non-specific serine/threonine protein kinase): enables, IPI with mig-2 PMID:20008556

Genes annotated directly: enables, IEA (21):
- cyk-1 (WAPL domain-containing protein)
- xpo-2 (Exportin-2;Exportin-2 C-terminal domain-containing protein)
- gex-2 (Cytoplasmic FMR1-interacting protein homolog)
- Y25C1A.7 (Protein YIPF;Yip1 domain-containing protein)
- R07G3.8 (CYRIA/CYRIB Rac1 binding domain-containing protein)
- imb-3 (Importin N-terminal domain-containing protein)
- ran-4 (putative nuclear transport factor 2)
- xpo-1 (Exportin-1 C-terminal domain-containing protein;Importin N-terminal domain-containing protein)
- pkn-1 (protein kinase C)
- gasr-8 (uncharacterized protein)
- frl-1 (GBD/FH3 domain-containing protein)
- imb-2 (Importin N-terminal domain-containing protein)
- daam-1 (FH2 domain-containing protein)
- rfip-2 (FIP-RBD domain-containing protein)
- imb-1 (Importin N-terminal domain-containing protein)
- rbf-1 (Rabphilin-1)
- rlbp-1 (Rho-GAP domain-containing protein)
- let-502 (Rho-associated protein kinase let-502)
- T16G12.6 (Exportin-T)
- xpo-3 (Exportin-T)
- F09F7.5 (CRIB domain-containing protein)

Genes annotated directly: enables, IBA (15):
- sql-1 (GRIP domain-containing protein)
- golg-4 (GRIP domain-containing protein)
- rod-1 (Kinetochore-associated protein rod-1)
- rabx-5 (Rab5 GDP/GTP exchange factor)
- uig-1 (PH domain-containing protein;Protein vav)
- T10D4.6 (SAM domain-containing protein)
- git-1 (Arf-GAP domain-containing protein)
- rin-1 (Protein kinase domain-containing protein;Protein sprint;Rab-GAP TBC domain-containing protein;SH2 domain-containing protein;TLDc domain-containing protein;VPS9 domain-containing protein)
- vps-39 (CNH domain-containing protein;Vacuolar protein sorting-associated protein 39 homolog)
- rbg-2 (Rab3 GTPase-activating protein regulatory subunit)
- ran-2 (Ran GTPase-activating protein 2)
- D2096.11 (GAR domain-containing protein)
- rilp-1 (RILP-like protein 1)
- M116.5 (Calponin homology domain-containing protein)
- tbc-11 (Rab GTPase-activating protein tbc-11)

Identifier: GO:0031267
Parent terms: is a GTPase binding
